PITX1 (human)
Homo sapiens, Enrichr library TRANSFAC and JASPAR PWMs

Set type: genes with a predicted binding motif of a transcription factor near the promoter
Resource: http://jaspar.genereg.net/html/DOWNLOAD/

Genes (1445):
TAF5 OCEL1 CTSG TBC1D10C MDC1 APOL2 RAB39A NMRAL1 BEST3 CT45A2 TRIML1 RNF220 ZCCHC10 HSD17B3 CTBP2 CENPE RTEL1 C19orf44 PPEF1 ATG4C C11ORF48 CLK2 BBC3 RNF19A KCTD2
KAT5 CD300E MCFD2 MSH2 CCDC51 BAG4 POGZ FBF1 B4GALNT2 UPK3A EIF2B1 PARN GGA1 CYTH2 GCNT1 FBXO17 CD14 NOMO1 INTS5 NLRP8 CRB1 CD109 SLC16A14 AK2 RGS20
FAM167B MASP2 ANLN KIF22 TMEM91 CCDC74B FPGS CYB5R3 TEFM MUC16 SKIC8 RRH RAF1 RTF1 FAM194C MGRN1 TMEM52B P4HB ARL2BP CLDN6 STON1-GTF2A1L LOC100287482 KXD1 ZNF91 UBA52
FOXJ2 LRP10 ZBTB46 FLYWCH1 SAMD8 VPS4B ALG3 CTSF PABIR3 POLD3 UBXN7 TXNDC2 MCM4 FGFR1 CPLX4 ACER1 PLRG1 TAF13 GCM1 PUS1 PPEF2 PLD3 RASAL1 NEK2 MEIOB
PHKG1 PCGF6 NLRP2 BNIP1 ANKRD30B DENND5A PPP1R14A H3-5 ALYREF OTUD4 USHBP1 COIL SMN2 PPM1A KLHL12 TEX101 FAM110D GLMP SPC24 MBNL1 CASP10 OPA3 TBC1D12 CCDC32 SMYD2
PRODH2 NDUFA2 ZNF140 LARS1 GAGE1 FDPS AP1M1 GMPS SNRNP70 PRRC2B CERS5 EARS2 NOM1 CTNND1 NLRP4 SF3B1 PRPSAP2 DDX27 UBE2O MYLIP CCDC43 ZNF254 FAM180B ARID3B NPW
RAB13 PRR13 CGAS SLC33A1 HERC2 FKBP6 AGL RETN WDR45 AMT NR1I3 CLDN7 PARL HM13 LMNB1 IPPK TRAP1 ADSL CCT4 RC3H1 RALGDS IPO11 CD79A MED25 TLE2
RBM12B SMPDL3B ARHGAP9 RAPGEF1 ATXN2L PACSIN2 DTD1 WWP2 COL26A1 C11orf86 ZKSCAN4 SLC71A2 GLTPD2 GNAL ZNF517 PLEKHG4 SEPHS2 HYKK SAMHD1 DDRGK1 TARM1 TCN2 CTDNEP1 GOT2 TKT
DIO1 CCDC74A CTSB HERC6 FAM222B CPEB3 EYA3 DOT1L APH1A ARHGEF1 STX2 OLAH ARHGEF15 FPR2 PRR16 POLR2D SDC1 GLYCTK RPS24 FAR2 BECN1 UPK3B MYL7 NDE1 LOC100130932
GSG1 SLC52A1 CD70 STT3A TSR2 RNF139 CELA2A CIAO3 TRIB3 RPL4 ST6GAL1 RFXANK TPTE2 ABHD4 HAUS4 NANOS2 NOP56 MCL1 HUS1 RTKN NF2 KRT78 DPRX JADE1 UAP1L1
ARMH3 TTLL1 HNRNPM ZBED11 ZNF843 SLC25A15 ADAM32 CLEC18B GPX4 MBD3L4 TMC7 EVPL SLC61A1 CDC23 B3GNT8 UNG C8orf76 HDAC5 PRAMEF20 MAP3K5 ATP5IF1 RPL14 ZNF157 NR5A2 PEX16
SPAG4 PTS MAP4 CTSW CFAP300 SKA3 MORN3 TROAP RSBN1L PLA2G12B RNF168 ELL CDC27 ZNF341 FIMP1 BFSP1 SH3BGR TNFRSF10A RPA2 PAGE1 IL5RA BSDC1 RAB10 C1orf198 RPS27
RIC1 SPATA45 KMT5A GAGE2A DPF2 PLCE1 HMGCL NBPF11 GCNT2 EVI5 CBR3 CENPH NAA10 MLXIPL PRR5L APOM MFAP2 ADA2 SINHCAF ATG2A YTHDC1 CDKL3 ALKBH7 PPIL2 NARS1
CARNMT1 RPS11 TOR1AIP2 CT45A3 GPKOW CARNS1 PSKH1 SLC3A2 LRRC37A3 PARP10 RPS10 FLNB TPST1 WDR70 SYNJ2BP-COX16 RPN2 ARL9 NLRP12 PPM1G EXOC7 CHD2 KLK11 ARHGEF5 TINF2 RRP1
SRSF1 ZNF627 VKORC1 DCP1A INAFM1 ASGR1 TCP11L1 NLRP7 GSS DNAJC8 SPINK2 KEAP1 GP1BA RILPL1 SMC3 PGS1 NKAP ESS2 CTNNBIP1 ODF2 PGAP2 SRARP BAZ1A DLL3 PLA2G4C
OSBPL1A BRF1 PRPF3 TM4SF5 ITGB1BP2 STING1 CBX5 TMUB2 MXRA7 MYH13 PNPLA2 GMEB1 ZCCHC13 NEMP1 TRA2B SRSF6 PLOD1 AVP CA5A RABAC1 PAN2 CLPX DENND1A LRRC43 GGNBP2
TICAM1 OTUB1 NIPSNAP1 ZNF497 CARS1 ACBD4 MAP1LC3C BRD4 TIPIN LTK TARS2 CAMSAP3 XAF1 LAMC3 YWHAG ERCC4 ATP13A1 CCNC MATR3 CCDC9 MIEN1 G6PD TMC5 ZSWIM1 TMEM123
NUP58 THEM5 TAB1 CAMKK2 APP ABCD4 RPRD1A FBXO47 FAM149A GARRE1 ACYP2 TBC1D13 MIA RPL29 CPSF2 AGFG2 DKK4 PSMD4 SLC28A3 ZNF121 USP39 HHAT NAA16 PLEKHB1 EPS15L1
SDR39U1 SYNGR2 AAAS ARHGDIA C19orf25 PKN3 TEKT2 HPGDS LOC100329135 CELA3A CXorf66 NDEL1 BTN2A2 PTPMT1 RFPL1 TCEA2 EIF4G1 RPS26 KANSL1 AKR1A1 SLC35F2 CORO7-PAM16 PIK3C2B ZNF692 DNMT1
EIF3C THAP1 SEC14L1 RNF43 FKBP5 LARS2 BRK1 DOCK8-AS1 CRCP SNX3 DDX19A LENG8 DPP9 PARP9 RNFT1 MTMR12 LAMTOR4 RRAS2 TAF1B TRIM72 ANP32E C17orf78 EP400 BCL7B PPP2R3B
LPCAT2 RHBDF2 NAV2 NUP42 SYT11 CCDC18 SCHIP1 ESCO1 GAGE2E PNPLA4 SPDYE2 ACRBP YJU2 BABAM1 RPS15A TSPO CLEC4C TMEM209 TRIR ASB11 CLNS1A CORO7 ATP5MGL PSMD9 DNAI7
MYL11 L1TD1 ANKRD6 TSGA10IP SPATS2L SLITRK2 CENPBD1P NDUFAF3 EIF2S2 ETV3L SUMF1 SPACA5B MEN1 ERCC1 DNASE1L1 CAPNS1 ZAN GLOD5 RPL35 USP18 ANGEL2 THEMIS2 AP2S1 NICN1 ATP5F1B
AZGP1 MTMR14 FZD9 FAM110A TAF2 SLCO2B1 GNA11 EFL1 TACC1 GOT1L1 CELF1 MRPL38 RPL17 TTC24 ARIH2OS GTF2IRD1 KDM4C NKAPD1 NDRG3 SPDYE2B UBA1 BCAT2 UBXN4 PFAS ZNF276
SNAPIN PDF VMO1 KCNMB3 ARMC6 RBM6 NOMO2 KIAA0586 CEP120 NOMO3 CELA3B ZBTB6 ZNF771 CRB3 PIK3R2 KANK3 GMNN SYNM EAPP RAG2 ACTL6B ATG101 IFNG EIF1AX ELOF1
GON4L WFDC3 IGFLR1 USP42 RSAD1 UBE2G1 SFPQ MLLT3 ADAM28 EIF5A PEAR1 ZP3 ZNF273 SUMO1 OPN1MW DPY19L1 AQP3 ZUP1 CNBD2 HASPIN ABCB10 MTCH2 IZUMO4 C6orf132 AQR
PKN1 ZNF394 WDR83OS CRKL ZNF585B CENPV JMY CCNY CYP27B1 KLHDC10 RPAP1 SLC37A4 GARIN5B CLEC17A MED1 SIK2 PDE6G BAK1 CAPS ELK4 ALG13 DDX28 ARHGAP19 DYNLL1 KCNMB2
HAUS6 POC5 WDR43 MFAP1 ELAVL1 RPTOR MRPS22 MARS2 STK17B TRIT1 NUP85 MMP26 TBL2 COASY CEP162 TSPAN33 PTAR1 BAG6 TAF6 SPRED2 MRPS21 BRCA2 BSPH1 CASS4 STRADA
COQ4 CASP6 CDC20 SPINK4 B4GALT3 PKIG TMEM167B CCAR1 PHACTR4 SET ZFHX2 ARSL TJP2 LRRTM4 ZNF207 MBD3L1 MYL6 SMU1 PDCD7 GPRASP3 HERPUD1 GLT6D1 SEPTIN4 SLC2A5 LRIT3
MARS1 IMMT NIT1 ZNF205 MCM2 SPMIP10 MFN1 GADD45GIP1 KHDRBS1 CAPN12 MMP19 USP33 MRPL22 SMARCA4 TRPV2 COX8A DUSP13B SNX4 GARIN1A CAST MYCBPAP PTP4A2 ATP5MC1 EXOSC10 MYSM1
ELL2 PRPSAP1 NRM POLR2G MRPL48 HDAC11 TOR1B SAXO5 CEBPZ C1GALT1C1 KLK3 RAB8A LAMP3 MOK NFATC2IP DHX9 TMEM182 ALOX15 LZTS1 CLK1 DBR1 ANGPTL6 IFNLR1 PPP1R15A CLPB
SAAL1 RPS10-NUDT3 ANAPC5 PCDHGA12 BFAR LRRC19 KCTD4 RGS11 ZNF605 CD2 TMEM160 ATL3 ABCC10 HDHD3 PRAMEF16 SNF8 FUT2 BBLN BOK PDE4C ZER1 ERVV-2 CEP89 MDN1 USP30
CNIH3 EIF3CL CEACAM19 NEIL1 DNASE2 CLSPN OR2C1 NCAN FBXO6 KCTD5 H1-7 IFI35 MAP2K2 EFHB PPP6C UIMC1 MED11 MED12 MSANTD3-TMEFF1 GP6 PLTP GPR84 ZNF766 PAM16 PABPN1L
ATCAY GNPTAB GLO1 MPDZ METTL16 CKLF SPDYE6 RFC5 SPAG5 NCR3 NMNAT1 TIMP1 ZNF365 ARHGEF37 NSUN4 SNRPC PRRC2A VSIG10 CACNB2 CDK12 POLR3E MISO1 SPOP RCN3 PKN2
NLRP9 ERICH5 MIGA2 CPNE1 KPNA6 PPP2R5D QTRT1 DLGAP1 PRPH2 TNFSF14 STRA6 PKD1 GTPBP1 SYDE1 H4C13 PTPRA SLC9A1 RBM5 TMEM242 ZNF562 CREBL2 IL2RA SEC24A KPNA5 CFP
R3HDM1 ZNF143 PEX39 ARL11 SLC35A4 PTGES3 RNF138 COG1 MLST8 COPZ1 PRAMEF17 NWD1 FXR2 SDAD1 MST1R WARS1 ITGAD NABP2 PMM1 SPECC1L PARP12 PNMA8B NME2 BCORL1 PLA2G10
PREB DENND1C RDH12 RPL27 SMN1 RPL3L EPOR PHLPP2 PRAM1 GPN2 PANK2 NSD2 MLH3 NUCB1 FLNA UBE2V2 NAPA FBXL21P UBE2L3 PPT1 WDR88 IL3RA ZNF575 C11orf16 PHF20
ZBTB40 ZFAT UTS2 NDUFAB1 KLK10 KLK12 ZNF708 CERS3 SIRT4 L1CAM XPO4 EXD2 FUT5 MYOZ1 F12 IVD KIF27 TSPYL6 GBA1 ANKRD33 GPN3 KDM4B SLC44A2 RSPH4A MUC20
CHEK1 TMEM120B NFKB1 GPCPD1 ZNF586 ITPR2 STX4 MTPAP ATP6V1E1 ZNF845 NONO WDR18 MPDU1 LUC7L3 CDK20 CTPS2 PIGU EIF3A KRTAP5-3 PSMB5 KLB TCTN2 PPFIA1 NIBAN3 COX6A1
COX6B1 LAP3 CCDC174 MTERF4 UBXN1 ZNF77 RPL13 EPCAM N4BP1 UTP14A CD244 SMARCB1 ZNF680 FAM187B RBM12 SEC14L2 CYP2D6 GPAT4 NCMAP UBXN6 TFPT DDX39A ING5 TMEM216 GTF3C6
CPPED1 VN1R1 MBOAT4 PRPF8 SLC19A3 DGCR8 CPSF7 KCTD14 KICS2 ZNF610 ABHD17A MOGS WIPI2 DHX16 ARNT NUDC NELFCD NOL6 NME4 DUS3L SMG8 DCAKD SLC25A17 SLC15A2 AANAT
SLC7A7 SIPA1L1 PLEKHB2 TM4SF19 STAG3L1 RNF13 TUBA4A WDR76 GEMIN6 DPPA5 MFSD12 HIPK1 SRI TIMM29 SIDT1 ACP2 ACACA CIDEC CORO1A SSC4D IHO1 MRPS35 UBA7 TAF1L TIA1
CDIP1 SLC19A4P GRIPAP1 SLC25A23 DRG2 ATP6AP1 LAT2 EIF4EBP1 MAJIN RNF187 PRR14L UPK2 GHDC ATP11B FBXO42 PROS1 TTPA GALK1 FSD1L POLR1B PSMB2 ITLN2 NOL12 SYS1 CPNE3
MRPS18A VPS51 MR1 PNPT1 NMRK2 BIRC6 UQCRC1 TTC19 RPL5 GDF15 SEC31B CARD8 KRTAP5-8 WASF2 DHPS PRDX3 SUPT5H ELF3 SLC3A1 KDELR2 ANO10 NAPSA RPF2 TYRP1 AP1B1
RPL3 PCCA ARL8B RNF207 RHOV FAM169BP NPFF ATF3 UPP1 ERCC2 ZC3H4 CUTC DDX19B AKAP14 ZFYVE1 NR1H2 NACA SVOPL UBR5 ANKUB1 RBM47 TRAPPC6B DDX43 RND1 TMEM102
AADACL2 HMOX2 DHX34 RPL39 BCAR1 HCRT PLPP5 PIK3R4 DNAJB12 QRICH2 PTPN1 AGFG1 GLG1 NMT1 RNF216 DNAJA3 CELF5 TMED2 SRRT SEC13 CAMLG AWAT2 EBLN2 RAD52 RACGAP1
TBCE NAA35 UBR7 GCHFR PODNL1 FBXO9 ZNF253 RGPD1 GNAI2 GIPC3 LOC390595 FKBPL ZMYM1 LRPPRC TRIM47 VHL COX7A2 BDP1 CT45A5 UBB CLDND2 RYR1 PSMD12 FLRT3 TXN2
GCDH CD300LF HORMAD1 CARMIL2 UBXN11 VGLL4 MCEMP1 ATP5MJ ZFP3 PAPOLG HDHD5 USP16 KISS1R GRINA PA2G4 GABPA ZNF493 NOP58 S100Z MED16 FAM209B DNAAF2 TMEM219 LAS1L NPRL3
ZNF716 ARHGAP39 FCER2 UQCC1 TOR1A HYAL1 ZNF414 NOL3 TFE3 ABCC5 ST6GALNAC6 ZBTB8A ACLY NINL SNRNP35 LMBR1L CCT8L2 SLC25A16 ALDH7A1 PXN ZNF615 SMURF1 PABPC3 MGST2 CHST5
ABI1 CATSPERG DAND5 TLE5 C22orf15 SNAPC2 RPL6 ZNF282 ASB14 SEPTIN12 TTC32 PDLIM5 MDM4 NAAA GLB1 ZNF776 ETHE1 HMBS LIMA1 NANOGNB SMURF2 CRK BMERB1 PRRX2 QPRT
CCT6A SLC25A20 ZNF611 DYNC2I2 CCDC124 SLC12A1 MAPK3 SMC1A RPL17-C18orf32 VPS72 C9orf50 CWC25 OPN1MW2 PKLR CHD9 MRPL45 VHLL B3GALNT2 PLP2 SLC12A4 FZR1 IFITM3 ZNF138 APOBEC1 CCDC170
COG7 SZRD1 FCN3 SANBR HELB FKBP11 ZNF629 CYFIP1 GLRX2 VSTM1 MYPOP CREM TAF1C RTBDN NAF1 EIF3G GTF3C5 NIPA1 PPP4C SMIM29 MIA2 SNX1 MAK LDHD IL17RE
FAU ACAT1 RAD51 IL9R DIP2B MATK SPACA4 SPOUT1 CLPSL2 RPL24 NT5C CKLF-CMTM1 IFT46 AHCY ACVR1C DTX2 MELK AIPL1 HID1 TSPO2 AFAP1 IFNA5 ITIH5 CFAP74 CUL5
ATAD3C BCKDK HVCN1 GSTK1 CCL11 SLC38A7 NUPR1 LONP2 ANXA6 C19orf47 RPAIN BCL2L13 ZNF234 BORCS7 ALDOA HAUS1 KCNJ14 GGCX RLF SYCP1 COQ6 USP8 TUBGCP5 TNPO2 CCL26
SIGLEC11 SLC12A6 GNB2 RPL11 EPS8L1 C5orf24 FAM53A INTS4 SNX6 SERPINF1 SERTAD1 GPR137 CFAP96 C16orf82 LUZP1 SNX10 PSMD8 INSL3 TMCO2 NFYB FUT6 SH2B1 SYCP3 PATL2 SLC25A30
TTC39B COLGALT1 SPEN DHX37 MYO1F RRP12 CDKN2A CBLC ZNF257 HAT1 POLE2 KANSL3 CNNM1 SNU13 DOHH TBC1D20 BLOC1S1 NXNL1 C5AR2 NSL1 NIP7 ECH1 B3GNT9 HROB TOMM20
SLC30A6 SNX11 CIAO2A PPP2R5A ZDHHC19 SSMEM1 PCED1B SLC18B1 LSMEM2 PGP IL27RA CBFA2T2 SLC44A5 CDC25C ATF1 DAG1 NOSIP LETMD1 ANAPC1 GPR87 DCTN5 SCGB2A1 XKRX PABIR1 HARS1
EFHC1 RNF41 EPRS1 GRAP2 LAMA3 SEPTIN14 MUM1 MORC3 SLC6A15 ARHGAP8 RS1 RNF4 ENTPD1 LRRC37B PPP1R42 ZNF500 QNG1 ZBTB3 ARHGEF35 MRPL57 PUS7 BBS10 KIF11 COX7B WDR24
MTFR1 SLC39A5 GET3 REC8 MIIP UFC1 IGF1 SLC28A2 CCL20 SEMA4B TYK2 NUP98 TAC3 PNN MANBA UGDH ADCK1 DHX15 HHIPL2 ZAR1L
